# adenylate cyclase-activating G protein-coupled receptor signaling pathway

Organism: Gallus gallus
Source: Gene Ontology annotations
Aspect: biological process
Evidence codes: IBA biological aspect of ancestor; IDA direct assay; IEA electronic annotation; ISS sequence or structural similarity

A G protein-coupled receptor signaling pathway in which the signal is transmitted via the activation of adenylyl cyclase activity which results in an increase in the intracellular concentration of cyclic AMP (cAMP). This pathway is negatively regulated by phosphodiesterase, which cleaves cAMP and terminates the signaling.

Genes annotated directly (6):
- ADCY9 (adenylate cyclase 9): involved in, IBA; IEA; ISS
- ADCYAP1 (adenylate cyclase activating polypeptide 1): involved in, IEA; ISS
- CRHR1 (corticotropin releasing hormone receptor 1): involved in, IBA; IEA; ISS
- LHCGR (luteinizing hormone/choriogonadotropin receptor): involved in, IDA PMID:9545511; IBA; IEA
- SCT (secretin): involved in, ISS
- VIP (vasoactive intestinal peptide): involved in, IDA (occurs in cerebral cortex) PMID:12794310; ISS

Genes annotated directly: involved in, IBA; IEA (19):
ADCY3, ADCY5, ADCY6, ADGRD1, ADORA2A, CALCR, GAL, GCGR, GHRHR, GPR161, GPR65, MC1R, MC2R, MC3R, MC4R, MC5R, PRKAR1A, PTGER2, TSHR

Genes annotated directly: involved in, IBA (31):
- CNR2 (cannabinoid receptor 2)
- ADCY7 (adenylate cyclase 7)
- GPR78 (G protein-coupled receptor 78)
- GPR12 (G protein-coupled receptor 12)
- ADGRF5 (adhesion G protein-coupled receptor F5)
- PTHLH (parathyroid hormone like hormone)
- S1PR1 (sphingosine-1-phosphate receptor 1)
- ADORA2B (adenosine A2b receptor)
- CALCA (calcitonin)
- LOC124416959 (lysophosphatidic acid receptor 1-B-like)
- ADCY8 (adenylate cyclase 8)
- ADGRF4 (adhesion G protein-coupled receptor F4)
- LPAR2 (lysophosphatidic acid receptor 2)
- GNA13 (G protein subunit alpha 13)
- PTH (parathyroid hormone)
- PRKX (protein kinase cAMP-dependent catalytic subunit PRKX)
- S1PR4 (sphingosine-1-phosphate receptor 4)
- RXFP2 (relaxin/insulin-like family peptide receptor 2)
- ADCY2 (adenylate cyclase 2)
- PRKAR2A (protein kinase cAMP-dependent type II regulatory subunit alpha)
- RXFP1 (relaxin/insulin like family peptide receptor 1)
- PRKACB (protein kinase cAMP-activated catalytic subunit beta)
- TBXA2R (thromboxane A2 receptor)
- ADCY1 (adenylate cyclase 1)
- ADGRG6 (adhesion G protein-coupled receptor G6)
- A0A8V0Z118
- PRKAR2B (protein kinase cAMP-dependent type II regulatory subunit beta)
- FSHR (follicle stimulating hormone receptor)
- LGR6 (leucine rich repeat containing G protein-coupled receptor 6)
- TMEM116 (transmembrane protein 116)
- S1PR2 (sphingosine-1-phosphate receptor 2)

Genes annotated directly: involved in, IEA (29):
- A0A8V0XNW2
- A0A8V0Y409
- A0A8V0YDX3
- A0A8V0ZHG0
- ABCA1 (ATP binding cassette subfamily A member 1)
- ADCYAP1R1 (ADCYAP receptor type I)
- ADGRG2 (adhesion G protein-coupled receptor G2)
- ADGRG5 (adhesion G protein-coupled receptor G5)
- ADRB1 (adrenoceptor beta 1)
- ADRB3 (adrenoceptor beta 3)
- DGKQ (diacylglycerol kinase theta)
- DRD1 (dopamine receptor D1)
- FFAR4 (free fatty acid receptor 4)
- GCG (glucagon)
- GPER1 (G protein-coupled estrogen receptor 1)
- GPHB5 (glycoprotein hormone beta 5)
- GPR4 (G protein-coupled receptor 4)
- GPRC6A (G protein-coupled receptor class C group 6 member A)
- HTR4 (5-hydroxytryptamine receptor 4)
- LOC419080 (olfactory receptor 51G2-like)
- LOC428277
- OPN4 (opsin 4)
- PTH1R (parathyroid hormone 1 receptor)
- RAMP3 (receptor activity modifying protein 3)
- RAP1B (RAP1B, member of RAS oncogene family)
- SCTR (secretin receptor)
- TAAR1 (trace amine associated receptor 1)
- VIPR1 (vasoactive intestinal peptide receptor 1)
- VIPR2 (vasoactive intestinal peptide receptor 2)

Further genes annotated to more specific terms (13):
ADRA1B, RAPGEF2, CHRM4, GNAL, A0A8V0Z6Z5, GPR61, ADRA2A, HTR6, GPR62, LOC770277, DD1CR, ADRA1D, CHRM3

Identifier: GO:0007189
Synonyms: adenylate cyclase-activating GPCR signaling pathway; G protein signaling, adenylate cyclase activating pathway; G protein signaling, adenylyl cyclase activating pathway; G protein signalling, adenylate cyclase activating pathway; G protein signalling, adenylyl cyclase activating pathway; G-protein signaling, adenylate cyclase activating pathway
Parent terms: is a adenylate cyclase-modulating G protein-coupled receptor signaling pathway
Child terms with annotated genes: adenylate cyclase-activating dopamine receptor signaling pathway (3); adenylate cyclase-activating serotonin receptor signaling pathway (3); ligand-independent adenylate cyclase-activating G protein-coupled receptor signaling pathway (2); adenylate cyclase-activating adrenergic receptor signaling pathway (12)
